ATP metabolic process
Candida albicans SC5314, Gene Ontology annotations

The chemical reactions and pathways involving ATP, adenosine triphosphate, a universally important coenzyme and enzyme regulator.

Identifier: GO:0046034
Synonyms: ATP metabolism
Parent terms: is a nucleoside triphosphate metabolic process; is a purine ribonucleotide metabolic process; is a purine ribonucleoside triphosphate metabolic process
Child terms with annotated genes: glycolytic process (17); ATP biosynthetic process (20)
Aspect: biological process
Evidence codes: IEA electronic annotation

Genes annotated directly (3):
- VMA2 (H(+)-transporting V1 sector ATPase subunit B): acts upstream of or within, IEA
- ATP2 (F1F0 ATP synthase subunit beta): acts upstream of or within, IEA
- TFP1 (H(+)-transporting V1 sector ATPase subunit A): acts upstream of or within, IEA

Further genes annotated to more specific terms (36):
- ATP1 (F1F0 ATP synthase subunit alpha)
- ATP14 (F1F0 ATP synthase subunit h)
- ATP16 (F1F0 ATP synthase subunit delta)
- ATP17 (F1F0 ATP synthase subunit f)
- ATP18 (F1F0 ATP synthase subunit i)
- ATP19 (F1F0 ATP synthase subunit k)
- ATP20 (F1F0 ATP synthase subunit g)
- ATP3 (F1F0 ATP synthase subunit gamma)
- ATP4 (F1F0 ATP synthase subunit 4)
- ATP5 (F1F0 ATP synthase subunit 5)
- ATP6 (ATPase subunit 6)
- ATP7 (F1F0 ATP synthase subunit d)
- ATP8 (ATPase subunit 8)
- ATP9 (ATPase subunit 9)
- CAALFM_C203210WA (uncharacterized protein)
- CAALFM_C204340CA (gluconokinase)
- CAALFM_C603130WA (uncharacterized protein)
- CDC19 (pyruvate kinase)
- ENO1 (phosphopyruvate hydratase)
- FBA1 (fructose-bisphosphate aldolase)
- FMP28
- GLK1 (glucokinase)
- GLK4 (Glk4p)
- GND1 (phosphogluconate dehydrogenase (decarboxylating))
- GPM1 (phosphoglycerate mutase)
- GPM2 (Gpm2p)
- HXK1 (hexokinase 1)
- HXK2 (hexokinase 2)
- PFK1 (6-phosphofructokinase subunit alpha)
- PFK2 (6-phosphofructokinase subunit beta)
- PGI1 (glucose-6-phosphate isomerase)
- PGK1 (phosphoglycerate kinase)
- QCR10
- STF2 (Stf2p)
- TDH3 (glyceraldehyde-3-phosphate dehydrogenase (phosphorylating))
- TPI1 (triose-phosphate isomerase)
